caspase complex
Homo sapiens, Gene Ontology annotations

A protein complex that contains one or more cysteine-type endopeptidases (also called caspases), which give the complex a peptidase activity with specificity for the hydrolysis of aspartyl bonds. These complexes may be involved e.g. in apoptotic or inflammation processes.

Identifier: GO:0008303
Synonyms: cysteine-type endopeptidase complex
Parent terms: is a endopeptidase complex
Child terms with annotated genes: GPI-anchor transamidase complex (5); calpain complex (3)
Aspect: cellular component
Evidence codes: IPI physical interaction

Genes annotated directly (9):
- CASP1 (caspase 1): part of, IPI PMID:7721861
- CASP2 (caspase 2): part of, IPI PMID:21828056
- CASP3 (caspase 3): part of, IPI PMID:15115390
- CASP6 (caspase 6): part of, IPI PMID:21621544
- CASP7 (caspase 7): part of, IPI PMID:17697120
- CASP8 (caspase 8): part of, IPI PMID:12620240; IPI PMID:38710704
- CASP9 (caspase 9): part of, IPI PMID:11734640
- CFLAR (CASP8 and FADD like apoptosis regulator): part of, IPI PMID:38710704
- FADD (Fas associated via death domain): part of, IPI PMID:38710704

Further genes annotated to more specific terms (8):
- PIGK (phosphatidylinositol glycan anchor biosynthesis class K)
- CAPNS1 (calpain small subunit 1)
- GPAA1 (glycosylphosphatidylinositol anchor attachment 1)
- CAPN2 (calpain 2)
- PIGU (phosphatidylinositol glycan anchor biosynthesis class U)
- PIGT (phosphatidylinositol glycan anchor biosynthesis class T)
- PIGS (phosphatidylinositol glycan anchor biosynthesis class S)
- CAPNS2 (calpain small subunit 2)
